GOMF_INTRAMOLECULAR_OXIDOREDUCTASE_ACTIVITY_INTERCONVERTING_ALDOSES_AND_KETOSES
Mus musculus, MSigDB 2026.2.Mm, GO molecular function

intramolecular oxidoreductase activity, interconverting aldoses and ketoses

Exact source: GO:0016861

Members (5):
Rpia, Mri1, Mpi, Gpi1, Tpi1
